Relations of Homo sapiens KRTAP4-11 in curated interaction databases, through Pathway Commons

KRTAP4-11 interacts with ADAMTSL4 (IntAct/BioGRID) [PMID 25416956, 32296183]; CATSPER1 (IntAct/BioGRID) [PMID 25416956, 32296183]; CRCT1 (IntAct/BioGRID) [PMID 32296183]; CYSRT1 (IntAct/BioGRID) [PMID 32296183]; DHRS1 (IntAct/BioGRID) [PMID 32296183]; EHHADH (IntAct/BioGRID) [PMID 32296183]; ENKD1 (IntAct/BioGRID) [PMID 32296183]; EPDR1 (IntAct/BioGRID) [PMID 32296183]; FAM221A (IntAct/BioGRID) [PMID 32296183]; FAM76B (IntAct/BioGRID) [PMID 32296183]; FBXO34 (IntAct/BioGRID) [PMID 32296183]; GATA1 (IntAct/BioGRID) [PMID 32296183]; GLRX3 (IntAct/BioGRID) [PMID 25416956, 32296183]; GNE (IntAct/BioGRID) [PMID 32296183]; GRAP2 (IntAct/BioGRID) [PMID 27107012]; HOXA1 (IntAct/BioGRID) [PMID 21653829, 25416956, 32296183]; KLHL38 (IntAct/BioGRID) [PMID 32296183]; KRTAP1-3 (IntAct/BioGRID) [PMID 32296183]; KRTAP1-5 (IntAct) [PMID 32296183]; KRTAP10-1 (BioGRID) [PMID 32296183]; KRTAP10-3 (BioGRID) [PMID 25416956]; KRTAP10-8 (IntAct/BioGRID) [PMID 25416956, 32296183]; KRTAP10-9 (IntAct/BioGRID) [PMID 25416956, 32296183]; KRTAP11-1 (IntAct/BioGRID) [PMID 32296183]; KRTAP15-1 (IntAct/BioGRID) [PMID 32296183].
KRTAP4-11 interacts with KRTAP17-1 (IntAct/BioGRID) [PMID 32296183]; KRTAP2-3 (BioGRID) [PMID 32296183]; KRTAP2-4 (IntAct/BioGRID) [PMID 32296183]; KRTAP3-1 (IntAct/BioGRID) [PMID 32296183]; KRTAP3-3 (IntAct/BioGRID) [PMID 32296183]; KRTAP5-6 (IntAct) [PMID 32296183]; KRTAP5-9 (IntAct/BioGRID) [PMID 25416956, 32296183]; KRTAP6-2 (IntAct/BioGRID) [PMID 32296183]; KRTAP9-2 (IntAct/BioGRID) [PMID 32296183]; KRTAP9-8 (IntAct/BioGRID) [PMID 32296183]; LCE1A (IntAct/BioGRID) [PMID 32296183]; LCE1B (IntAct/BioGRID) [PMID 32296183]; LCE1C (IntAct/BioGRID) [PMID 32296183]; LCE1D (IntAct/BioGRID) [PMID 32296183]; LCE1E (IntAct/BioGRID) [PMID 32296183]; LCE1F (IntAct/BioGRID) [PMID 32296183]; LCE2C (IntAct/BioGRID) [PMID 32296183]; LCE3A (IntAct/BioGRID) [PMID 32296183]; LCE3B (IntAct/BioGRID) [PMID 32296183]; LCE3C (IntAct/BioGRID) [PMID 32296183]; LCE3E (IntAct/BioGRID) [PMID 32296183]; LCE4A (IntAct/BioGRID) [PMID 32296183]; LCE5A (IntAct/BioGRID) [PMID 32296183]; LELP1 (IntAct/BioGRID) [PMID 32296183]; MEOX2 (IntAct/BioGRID) [PMID 25416956, 32296183].
KRTAP4-11 interacts with NBPF19 (BioGRID) [PMID 32296183]; NOTCH2NLA (IntAct/BioGRID) [PMID 25416956, 32296183]; NOTCH2NLC (IntAct) [PMID 32296183]; NR4A3 (IntAct/BioGRID) [PMID 32296183]; NUFIP2 (IntAct/BioGRID) [PMID 25416956, 32296183]; OTX1 (IntAct/BioGRID) [PMID 25416956, 32296183]; P4HB (IntAct/BioGRID) [PMID 32296183]; PDIA4 (IntAct) [PMID 32296183]; PLSCR1 (IntAct/BioGRID) [PMID 25416956]; POTEB3 (IntAct/BioGRID) [PMID 32296183]; POU4F2 (IntAct/BioGRID) [PMID 32296183]; PRPF31 (IntAct/BioGRID) [PMID 32296183]; RGS17 (IntAct/BioGRID) [PMID 32296183]; SHFL (IntAct/BioGRID) [PMID 32296183]; SLC23A1 (IntAct/BioGRID) [PMID 32296183]; SMCP (IntAct/BioGRID) [PMID 25416956, 32296183]; SPRY2 (IntAct/BioGRID) [PMID 25416956]; TGFB1 (IntAct/BioGRID) [PMID 32296183]; TSPAN4 (IntAct/BioGRID) [PMID 32296183]; TUBA8 (BioGRID) [PMID 32296183]; VASN (IntAct/BioGRID) [PMID 32296183]; VGLL3 (IntAct/BioGRID) [PMID 32296183]; ZNF417 (IntAct/BioGRID) [PMID 32296183]; ZNF552 (IntAct/BioGRID) [PMID 32296183]; ZNF837 (IntAct/BioGRID) [PMID 32296183].